Organism: Candidozyma auris
Source: Gene Ontology annotations
Aspect: biological process
Evidence codes: IEA electronic annotation

Genes annotated directly (1):
- B9J08_004499: acts upstream of or within, IEA

Further genes annotated to more specific terms (2):
B9J08_003245, B9J08_000536

GO term: mitochondrion distribution
Any process that establishes the spatial arrangement of mitochondria between and within cells.
Identifier: GO:0048311
Synonyms: distribution of mitochondria; mitochondrial distribution
Parent terms: is a mitochondrion localization
Child terms with annotated genes: mitochondrion inheritance (1); intracellular distribution of mitochondria (1)
